Organism: Homo sapiens
Source: Enrichr library Elsevier Pathway Collection
Set type: genes taking part in a curated pathway
Resource: http://www.transgene.ru/disease-pathways/

Genes (66):
- CTLA4 (cytotoxic T-lymphocyte associated protein 4)
- GH1 (growth hormone 1)
- IL17A (interleukin 17A)
- IL2RA (interleukin 2 receptor subunit alpha)
- FOXP3 (forkhead box P3)
- VEGFA (vascular endothelial growth factor A)
- NOD2 (nucleotide binding oligomerization domain containing 2)
- HMOX1 (heme oxygenase 1)
- BEST2 (bestrophin 2)
- PPARA (peroxisome proliferator activated receptor alpha)
- IL18 (interleukin 18)
- IL10 (interleukin 10)
- HNF4A (hepatocyte nuclear factor 4 alpha)
- TLR4 (toll like receptor 4)
- MUC1 (mucin 1, cell surface associated)
- IFNG (interferon gamma)
- IL6 (interleukin 6)
- TLR1 (toll like receptor 1)
- TLR6 (toll like receptor 6)
- TNF (tumor necrosis factor)
- IL21 (interleukin 21)
- STAT3 (signal transducer and activator of transcription 3)
- SMAD7 (SMAD family member 7)
- IL23R (interleukin 23 receptor)
- S100A12 (S100 calcium binding protein A12)
- IL12B (interleukin 12B)
- CCL20 (C-C motif chemokine ligand 20)
- VNN1 (vanin 1)
- TGFB1 (transforming growth factor beta 1)
- CD4 (CD4 molecule)
- PLAA (phospholipase A2 activating protein)
- EPO (erythropoietin)
- IL11 (interleukin 11)
- TACR1 (tachykinin receptor 1)
- EGLN2 (egl-9 family hypoxia inducible factor 2)
- TLR2 (toll like receptor 2)
- HGF (hepatocyte growth factor)
- CXCL10 (C-X-C motif chemokine ligand 10)
- ABCB1 (ATP binding cassette subfamily B member 1)
- TNFSF14 (TNF superfamily member 14)
- ITGA4 (integrin subunit alpha 4)
- IL31 (interleukin 31)
- IL6ST (interleukin 6 cytokine family signal transducer)
- MYO9B (myosin IXB)
- PPARG (peroxisome proliferator activated receptor gamma)
- EDN1 (endothelin 1)
- IL2 (interleukin 2)
- ANGPT2 (angiopoietin 2)
- MADCAM1 (mucosal vascular addressin cell adhesion molecule 1)
- REEP6 (receptor accessory protein 6)
- IL22 (interleukin 22)
- TNFSF15 (TNF superfamily member 15)
- MAP3K8 (mitogen-activated protein kinase kinase kinase 8)
- LGALS2 (galectin 2)
- IL1B (interleukin 1 beta)
- PTPRC (protein tyrosine phosphatase receptor type C)
- NOS2 (nitric oxide synthase 2)
- VDR (vitamin D receptor)
- IL4 (interleukin 4)
- CXCL8 (C-X-C motif chemokine ligand 8)
- IL15 (interleukin 15)
- CCL2 (C-C motif chemokine ligand 2)
- PTGS2 (prostaglandin-endoperoxide synthase 2)
- TAC1 (tachykinin precursor 1)
- F5 (coagulation factor V)
- NR1I2 (nuclear receptor subfamily 1 group I member 2)

Gene list: Proteins Involved in Inflammatory Bowel Diseases
